# autosomal recessive nonsyndromic deafness 84B

Organism: Homo sapiens
Source: Alliance of Genome Resources disease annotations
Evidence codes: IAGP association of genotype and phenotype

An autosomal recessive nonsyndromic deafness that has material basis in mutation in the OTOGL gene on chromosome 12q21.

Associated genes (1):
- OTOGL (otogelin like): implicated, IAGP

Identifier: DOID:0110530
Synonyms: autosomal recessive deafness 84B; AUTOSOMAL RECESSIVE NONSYNDROMIC HEARING LOSS 84B; DFNB84B; OTOGL-related condition; OTOGL-RELATED DISORDERS
Parent terms: is a autosomal recessive nonsyndromic deafness
